GO term: cGAS/STING signaling pathway
Species: Danio rerio
Database: Gene Ontology annotations
Description: The series of molecular signals initiated by the binding of a double-stranded DNA or RNA from another organism to cytosolic cyclic GMP-AMP (cGAMP) synthase (cGAS) that activates innate immune responses through production of the second messenger cGAMP, which activates the adaptor STING.
Identifier: GO:0140896
Parent terms: is a cytoplasmic pattern recognition receptor signaling pathway
Aspect: biological process
Evidence codes: ISS sequence or structural similarity

Genes annotated directly (1):
- sting1 (stimulator of interferon response cGAMP interactor 1): involved in, ISS
